# COROSOLIC ACID

Organism: Homo sapiens
Source: Probes & Drugs

Targets (12):
- AMY2: biochemical pActivity 4.51
- GPBAR1 (G protein-coupled bile acid receptor 1): cellular pActivity 6.3
- HSD11B1 (hydroxysteroid 11-beta dehydrogenase 1): cellular pActivity 6.09
- HTT (huntingtin): biochemical pActivity 4.9
- POLB (DNA polymerase beta): biochemical pActivity 4.9
- PTPN1 (protein tyrosine phosphatase non-receptor type 1): biochemical pActivity 5.26
- PTPN2 (protein tyrosine phosphatase non-receptor type 2): biochemical pActivity 4.95
- PTPN6 (protein tyrosine phosphatase non-receptor type 6): biochemical pActivity 4.61
- PYGM (glycogen phosphorylase, muscle associated): biochemical pActivity 4.7
- RORC (RAR related orphan receptor C): biochemical pActivity 4.72
- SKA: biochemical pActivity 5.55
- USP7 (ubiquitin specific peptidase 7): biochemical pActivity 4.64
